Gene list: U-266
Species: Homo sapiens
Database: Harmonizome dataset COSMIC Cell Line Gene Mutation Profiles
Description: Human multiple myeloma cell line; established from the peripheral blood of a 53-year-old man with IgE-secreting myeloma (refractory, terminal) in 1968. (BRENDA Tissue and Enzyme Source Ontology, BTO_0001594)
Set type: cell line
Association: gene-cell line associations by mutation of gene in cell line
Measurement: gene mutation by data aggregation

Genes (517):
SPTLC2, SCN7A, MUC16, GANC, CACNA1D, URGCP, DPYSL3, ADGRV1, KRT6A, REST, KRT26, GTPBP1, RASGRP1, NHLRC3, KCNK10, CD81, DCAF17, SYNCRIP, SNX15, PKHD1L1, FHDC1, TTN, ZNF527, CLEC14A, LGALS12,
PLD1, PPFIA2, PSG9, KRT34, POFUT2, PRR23C, CELSR3, LAMA3, FAM135B, FMN2, C1QA, PHC1P1, CENPE, SAMD1, FCGBP, NF1, TRPV5, TRAF3, MFGE8, BCAS3, FAT2, STAM, DIXDC1, GATA2, MED12,
MAD1L1, PRKD3, CSRNP3, CHL1, COL4A5, MUC6, ITGBL1, ORC3, WDR45, SEZ6L2, BEND3, MRRF, MAP3K19, PCDH11X, DPP6, SFRP2, SH3GL1, RB1, CCDC78, SATB1, SRRM2, ATP1B1, ZYX, MSH6, EDEM2,
PNLIP, UCP2, SLC22A5, KIDINS220, TLE5, SNRK, PBX1, GNA15, IL7R, KALRN, ENPEP, RIN2, GJA4, EFNA5, EIF3A, PITX1, RBM12, GGT1, RIT2, HSPA14, HELZ2, MORC1, VMA12, MAN2A2, PEAK1,
CLDN4, GML, LRSAM1, FUT6, GGA1, NAV2, BTBD8, NUP98, PLXND1, CR1, OR4S2, CSHL1, TRPM8, ERMN, PPP1R3A, SLC1A6, KRTAP5-10, SMARCA5, HMGCS1, FLT4, INPP5F, FLNB, DDX10, CEP135, ZNF677,
GPR4, ACAP1, CCDC68, ARHGAP17, COPA, ME3, TP53, FPR1, ZNF99, SHQ1, RALGAPB, NUP210L, SYMPK, LRIT1, POLE, TNFRSF9, ATXN7L2, PLAAT1, ZNF470, FCGR2B, MRPS11, TPD52L1, VPS13C, FMN1, EIF3M,
ZNF619, TEAD2, CCDC141, AP1B1, ZNF479, MUC3B, DIAPH2, ZNF106, LRRN4CL, PCNX2, PDAP1, RSAD1, MYBPC2, CCL24, ALKBH4, DMPK, EIF1AX, MID1IP1, GFRAL, ZSCAN29, CD68, USP28, SLC9C2, SELENBP1, BFSP2,
TUBGCP5, CSNK1G1, EEF2K, POLRMT, NBEAL2, HUWE1, IDH1, ISL2, COL9A2, COL14A1, DHCR7, MED23, ACSS2, LRP4, RELN, AK5, TSLIG3A, HCLS1, GCOM1, SPEF2, ZNF227, ABL1, DOCK1, PANK1, OXT,
TSKS, NLRP11, SPRR3, LRRTM4, ZP3, GRIP2, MDGA2, HBS1L, ZBTB2, EFHD2, CELSR2, SPG11, RFPL4A, CSMD3, KIAA1671, TFAP2B, ZMPSTE24, SYCP1, ENC1, BRPF1, MYH1, LCP2, MACROD2, SPON1, CWC27,
XIRP2, BAZ2A, SPTBN2, ABCB5, MAST1, ACTL8, NFATC4, ALG9, OVGP1, FKTN, PAF1, MTERF1, MAGEC2, CEP97, GPHN, TICAM2, FDXACB1, TTC28, CPEB1, COL7A1, ASH2L, OR10A4, GJB7, ABCA6, CYP4A11,
TPO, LGI2, DSC3, CSNK1G3, KRT16, PHKA2, AGPAT1, NOX5, C9, NUAK1, ARHGAP42, SGK2, SHC1, XRCC5, MLLT3, PIK3CG, TMEM132D, PAPOLG, EIF4A2, TMEM131L, UBR4, OFD1, CADPS2, LATS2, RSF1,
DSG1, ANKRD30B, NTM, CSAD, GGT5, IGDCC3, PLXNC1, KRT28, WASH4P, PPARGC1B, ADGB, DUSP10, TAF9, PARP15, BRAF, CPA3, HOXA3, CD84, TMEM178A, ENPP1, DHX57, COL22A1, ZNF451, LRP1, TTLL2,
BRD7, PCDHAC1, XRN2, TMEM79, SOCS2, GPRC6A, EPAS1, SIRT7, CAPN7, DNAAF11, IKBKE, IREB2, MAP3K13, ZNF711, TGFB2, ABCA7, ARHGAP15, MACF1, ATXN2L, NUP160, GPATCH8, UBXN7, TRHR, AGAP2, BLM,
SAMD9, MRPL46, PLD2, SLITRK2, KLHL38, SYPL2, USH2A, SPPL2C, KLHL15, SI, SSH3, NLRC5, CC2D1A, EGR2, LLGL2, ELP1, H3C13, KIAA0408, NDRG3, DOCK7, SMARCA4, IRAK3, NDUFS4, TMPRSS3, NPHP3,
LRRN4, ADGRA1, TRIM66, ZBTB34, ADORA2A, TENM2, MUC3A, WDR91, CPN1, USF3, WNK3, SYNGR4, DENND2B, ZNF154, TAS1R2, EPB41L3, PRDM16, H1-2, KRTAP5-5, SFMBT1, FOSL2, IGDCC4, SRP9P1, CPAP, KMT2C,
NAT2, GOLGB1, DSC2, RANGAP1, SRCAP, LDLRAD3, ZDBF2, UTP23, MAN1C1, DNAH7, UBA1, LMBR1, INPP5J, ZNF518B, EPM2AIP1, AUTS2, FADS1, CDH18, HNRNPLL, DST, MUC4, OR5AC2, LIFR, IQCE, DNAJC5G,
TNNI3, IL17RE, PGM1, CFAP251, GALK1, VPS33A, CHST1, ZNF592, FHL3, AFDN, SAMD13, NOX4, CRTC1, FGR, FNTB, CD1A, SHANK1, ZNF680, UGT3A1, CD1C, HIRA, THRAP3, DPY19L4, RYR1, PSG11,
TXK, ABCE1, CD109, FAT4, NCKAP5, UROC1, BEST1, TNFRSF8, MMP21, LMNA, PPP1R9A, NUDT16, ADAMTSL4, DLL1, CORO1B, DYNC2H1, SLC15A1, NRXN2, SLC14A2, OBSL1, HLA-C, L1TD1, SAXO1, ZNF518A, CFAP43,
DDX11, TNS3, MYO1B, ARHGAP25, S1PR2, KY, ANKFN1, ZNF512, TTF2, TRIM22, SSTR5, EXOC3, OLFM2, CTNND2, ADAMTS19, MBOAT7, ABCA1, MYCBP2, NKAPL, SEMA3A, ATP9A, EPB41L4A, KPNA5, CCDC33, TNS2,
FLCN, MFSD2A, IL32, ZNF501, MKI67, PLA2G5, ARAP3, A2ML1, RPL4, NCOA4, RAD54L2, SON, COL5A1, HNF4G, PARD3B, OSBPL1A, PCBP4, MIB1, STX4, PHLPP2, GBP2, EIF2B4, UBR3, TACC3, ACVR1C,
GAL3ST1, TRPM1, ECPAS, VPS52, ADD1, TAS1R3, LRRTM1, BAZ1B, AKAP3, MTCL1, ABCA13, ZMYND8, ITGB1, NTSR1, CDC42BPA, CPS1, VARS2
